GO term: epithelial cell development
Species: Danio rerio
Database: Gene Ontology annotations
Description: The process whose specific outcome is the progression of an epithelial cell over time, from its formation to the mature structure. An epithelial cell is a cell usually found in a two-dimensional sheet with a free surface.
Identifier: GO:0002064
Parent terms: is a cell development; part of epithelial cell differentiation
Child terms with annotated genes: endothelial cell development (16); columnar/cuboidal epithelial cell development (3); epithelial cell maturation (1); pancreatic A cell development (3); type B pancreatic cell development (15); keratinocyte development (3); epithelial cell morphogenesis (8); lens fiber cell development (5); glomerular epithelial cell development (24); glomerular epithelial cell fate commitment (1)
Aspect: biological process
Evidence codes: IMP mutant phenotype

Genes annotated directly (1):
- mib1 (MIB E3 ubiquitin protein ligase 1): acts upstream of or within, IMP PMID:19705151

Further genes annotated to more specific terms (71):
- prkceb (protein kinase C, epsilon b)
- myt1b (myelin transcription factor 1b)
- hand2 (heart and neural crest derivatives expressed 2)
- ubiad1 (UbiA prenyltransferase domain containing 1)
- rilpl2 (Rab interacting lysosomal protein-like 2)
- shroom3 (shroom family member 3)
- dhps (deoxyhypusine synthase)
- slc30a8 (solute carrier family 30 member 8)
- krit1 (KRIT1 ankyrin repeat containing)
- dachb (dachshund b)
- kmo (kynurenine 3-monooxygenase)
- kdf1b (keratinocyte differentiation factor 1b)
- foxc1a (forkhead box C1a)
- tnfrsf19 (tumor necrosis factor receptor superfamily, member 19)
- lclat1 (lysocardiolipin acyltransferase 1)
- wrn (WRN RecQ like helicase)
- eng (endoglin)
- ccdc88c (coiled-coil and HOOK domain protein 88C)
- pou3f2b (POU class 3 homeobox 2b)
- mvda (mevalonate (diphospho) decarboxylase a)
- amotl2a (angiomotin like 2a)
- tjp2a (tight junction protein 2a (zona occludens 2))
- kirrel2 (kirre like nephrin family adhesion molecule 2)
- glis3 (GLIS family zinc finger 3)
- meis1b (Meis homeobox 1 b)
- mpped2 (metallophosphoesterase domain containing 2b)
- ide (insulin degrading enzyme)
- thsd7aa (thrombospondin, type I, domain containing 7Aa)
- atf4a (activating transcription factor 4a)
- srgap2 (SLIT-ROBO Rho GTPase activating protein 2)
- tnfrsf21 (tumor necrosis factor receptor superfamily, member 21)
- lmx1bb (LIM homeobox transcription factor 1, beta b)
- inf2 (inverted formin 2)
- lepr (leptin receptor)
- wfs1b (Wolfram syndrome 1b (wolframin))
- arxa (aristaless related homeobox a)
- sipa1l3 (signal-induced proliferation-associated 1 like 3)
- ankrd55 (ankyrin repeat domain 55)
- osr1 (odd-skipped related transcription factor 1)
- bfsp1 (beaded filament structural protein 1)
- amotl2b (angiomotin like 2b)
- prox1a (prospero homeobox 1a)
- clvs2 (clavesin 2)
- kank2 (KN motif and ankyrin repeat domains 2)
- hnf4a (hepatocyte nuclear factor 4, alpha)
- tjp3 (tight junction protein 3)
- gla (galactosidase, alpha)
- anln (anillin, actin binding protein)
- kdf1a (keratinocyte differentiation factor 1a)
- gck (glucokinase (hexokinase 4))
- fitm2 (fat storage inducing transmembrane protein 2)
- brca2 (BRCA2 DNA repair associated)
- gcga (glucagon a)
- cdkal1 (CDKAL1 threonylcarbamoyladenosine tRNA methylthiotransferase)
- fbn3 (fibrillin 3)
- hnf1ba (HNF1 homeobox Ba)
- tyro3 (TYRO3 protein tyrosine kinase)
- iqgap2 (IQ motif containing GTPase activating protein 2)
- npas4l (neuronal PAS domain protein 4 like)
- myh9a (myosin, heavy chain 9a, non-muscle)
- pikfyve (phosphoinositide kinase, FYVE finger containing)
- myo1b (myosin IB)
- fn1a (fibronectin 1a)
- tll1 (tolloid-like 1)
- rilpl1 (Rab interacting lysosomal protein-like 1)
- ascl1a (achaete-scute family bHLH transcription factor 1a)
- isl1a (ISL LIM homeobox 1a)
- slc43a1a (solute carrier family 43 member 1a)
- apol1 (apolipoprotein L1)
- coq8b (coenzyme Q8B)
- glcci1b (glucocorticoid induced 1b)
